Organism: Caenorhabditis elegans
Source: WormEnrichr library GO Cellular Component AutoRIF Predicted zscore
Set type: genes predicted for the term from their co-expression with genes already linked to it

Genes (200):
act-2, ani-1, apr-1, ari-1.4, B0205.1, B0205.9, bath-2, bath-42, brf-1, bub-3, C08F8.3, C13G5.2, C49F5.6, C50B6.3, C50E3.5, capg-2, ccep-97, cdc-25.1, cdc-5L, cdk-1, cdl-1, ced-9, cfp-1, chk-1, citk-2,
cpb-3, ctf-4, cyb-2.2, cyk-4, D2030.8, daf-18, deps-1, dnsn-1, dpl-1, drp-1, drsh-1, dsb-2, dscc-1, dsh-2, dut-1, efl-1, ergo-1, eri-1, F09G2.8, F10E9.3, F14D7.2, F14H3.5, F23D12.2, F26A1.1, F40F8.11,
F41G3.6, F46B6.5, F48A11.4, F52B5.2, F56F11.4, fbxa-206, fsn-1, fzy-1, gld-3, glh-3, glp-1, gon-14, gon-4, gpd-1, gtf-2H2C, H04D03.2, H31G24.3, hcf-1, hcp-1, hcp-4, hcp-6, him-1, him-17, hira-1, hop-1,
hrpf-2, hrpk-2, hsr-9, icp-1, ifet-1, imb-2, ints-7, isw-1, jhdm-1, K09E3.7, lag-1, lex-1, lin-35, lin-53, lin-54, mbtr-1, mcm-10, mcm-2, mcm-3, mcm-4, mcm-6, mcm-7, mdt-8, meg-1, meg-2,
meg-3, meg-4, mei-1, mes-1, mes-4, mex-5, mex-6, mig-5, mip-2, mlh-1, mre-11, mrg-1, nasp-2, nefr-1, nemp-1, nop-1, npp-10, npp-19, npp-5, npp-8, oops-1, orc-1, orc-4, orc-5, pash-1,
patr-1, pcn-1, picc-1, pig-1, plk-1, pold-1, pole-1, pos-1, psf-3, puf-6, rad-51, rae-1, ran-1, rcor-1, rfc-3, rga-3, rif-1.1, rmh-1, rnr-1, rpa-1, rpb-3, samp-1, scc-1, set-21, set-24,
sgo-1, sin-3, slx-1, smc-4, smc-5, smc-6, sna-2, snpc-1.2, snpc-4, spd-2, spn-4, spt-16, srgp-1, sumv-1, sun-1, sup-17, sut-6, swsn-2.2, T05F1.2, T19H12.2, T24D1.2, tba-1, tbg-1, tbp-1, tim-1,
trcs-2, tsp-12, ubq-1, ulp-2, unc-59, usip-1, usp-46, vrk-1, W03C9.2, W06B4.1, wago-1, wapl-1, wdr-5.1, wdr-5.3, wee-1.3, Y106G6H.6, Y119C1A.1, Y14H12B.2, Y24F12A.1, Y43E12A.3, ythc-2, zen-4, zif-1, ztf-8, zyg-12

Gene set: anaphase-promoting complex (GO:0005680)
